Transcription factor: ZNF705E (zinc finger protein 705E, pseudogene)
Species: Homo sapiens
Database: ChEA3 tissue library, osteoblast
Content: genes co-expressed with the factor in samples of this tissue

Co-expressed genes (300):
GPD1, CNTNAP5, AC087350.1, DAG1, TAF9P3, CRHR2, RAF1, PPDPFL, ZNF852, SUN1, PRM3, NR2E3, ZNF300, RSL24D1P6, ITM2BP1, RP11-585F1.6, SLC9A6, VN1R83P, SPTAN1, PAXBP1, RP4-798A17.5, GALR3, C21orf140, PLEKHG4, OTUD4,
RNF38, AC126365.1, SLC35F4, RP1-272E8.1, RP11-29H23.7, TGM1, RBM44, ZSWIM6, RP11-71H17.1, IGLV5-52, PALM, DUTP6, RP11-777F6.3, NOD1, ZNF17, VCX3B, SON, XPNPEP1, MTCO1P3, CROT, ANXA9, RANBP9, MDGA1, TMEM123, AC010547.9,
CACNB4, OVGP1, PRSS12, PRSS8, GOLGA8Q, ARPC4-TTLL3, AMER1, NCOA1, KYAT3, TEAD1, RP11-141C7.2, SEPTIN2, RP11-278C7.1, NANOS2, PRDX3P1, RPL21P32, LATS2, RPL7AP73, BEND7, KIAA0232, RP11-19N8.2, RP11-392E22.5, KCNA4, RP13-33H18.1, ZNF318,
PER3, PRSS56, ZIC4, RP11-45P15.2, RIMKLB, CFAP57, FAABTP, UBXN4, C6orf58, FBXW2, OR2C3, DDX5, TEX56P, RCAN2, CRY1, DPP8, SSUH2, TPTE2, MEDAG, JAM3, RPL23P2, ZNF778, RP11-144O23.8, AC016577.1, XXBAC-B562F10.12,
MFAP5, PGAP1, NEO1, PCDHGA7, RP11-365F18.6, ZNF77, INPP4A, KANSL3, USP2, RAPH1, ANKS6, RP11-115L11.1, PAFAH1B1, OLFML1, MYH1, GTF3C4, RALGAPB, LPGAT1, CBX3P2, SLC9A5, GOLGA8A, AUTS2, RP11-807C20.2, NELL2, BTN2A3P,
SLC23A2, PIK3R4, GPATCH8, SLC30A1, ARMS2, YLPM1, CX3CL1, AC006978.6, PRKD3, ENO4, RP11-508N22.9, MGAT3, OGA, NEB, CTD-2010I16.1, DYNC1H1, PSD2, PTPRO, RP11-112N19.2, MROH8, KCND3, RP11-438L7.3, RP11-662B19.1, ADAMTS3, RP11-537E18.1,
LRP2, CRTC3, AC005077.7, RP1-179N16.3, ZNF582, SLC71A1, HCG9P5, PRP4K, RP11-543P15.1, BST1, FRG1KP, OR4F21, COX6CP10, HMGB3P20, BCAM, CCDC146, RP11-560I19.2, IL17RB, RFX7, VSTM2L, TNFSF8, RP11-507K13.6, MAN2A1, RP11-87N3.6, SERTM1,
SIK3, RP11-262D11.2, HGFAC, IPO8, INCA1, ZNF45, EIF4G2, SH3BGRL2, ZNF304, ADGRA3, LANCL1, CPNE3, ABI2, RP11-242D8.2, FSTL1, RP11-255A11.4, PHB1P6, RP11-544A12.5, ASAP1, PRRC2C, ZNF34, SCAF11, MYSM1, PEBP4, ITGA7,
TGFBR1, GYPB, EPB41L2, RP11-110I1.5, RP11-575C1.1, SNRPGP4, ETAA1, RP11-62J1.3, PPM1E, EIF4ENIF1, ARHGAP29, AK3P3, METTL14, MIA3, ANKRD18EP, ELMO2, HNRNPDL, DDHD2, TMEM170B, CR2, RPS2P1, PTTG2, S100A14, FBN1, ANKRD6,
TPT1P7, UBTD2, ZBTB5, GPRASP2, ANKRD40, FAM91A1, FOXJ2, ANKRD20A1, LRRC39, CCDC183, CDC50B, DESI2, FOXJ3, PIP4K2B, FCHSD2, ZNF558, MARK2P9, QKI, RP11-426L16.10, NR2C1, CNPY1, HS2ST1, ZKSCAN8, ARHGEF12, WRN,
SGMS2, ALG1L9P, RP11-356O22.4, BCOR, RPS18P9, ZNF664, MLC1, WDR82, NF1, ZFP3, PKD2, TIMP2, ZMAT1, RP11-618K16.4, CTTNBP2NL, CTD-2623N2.3, CD96, CMTM4, AC244489.1, SDR42E1P3, ADNP, CELSR2, YTHDC2, LA16C-360H6.2, MTND2P38,
RP11-123J14.1, RP11-191A15.1, ROCK2, RPL12P33, ADSS2, PALMD, POMT1, CT83, TBC1D3P5, CCDC80, RP11-163E9.1, ZSCAN32, PALM2AKAP2, SETD2, ZBED5, ADGRB2, PCDHGA2, KRT18P13, PHF7, MSH5-SAPCD1, ZNF354C, MTX3, ATP11B, NPIPA8, RGL4
